# PLSCR1 (phospholipid scramblase 1)

Organism: Homo sapiens
Source: ChEA3 tissue library, ovary
Content: genes co-expressed with the factor in samples of this tissue

Co-expressed genes (300):
IFIT1, RNF13, IRF9, NMI, IFITM1, IFIT3, COMMD2, B2M, RIGI, PARP9, IFIT2, IFIH1, IFI27, PSME2, UBE2L6, IFIT5, SMU1, NCK1, C6orf62, TMEM59, IFI44, PSMB8, DDX60, MYNN, PSME1,
LAP3, ATP6AP2, TM4SF1, OAS1, SDHD, NT5C3A, MX1, SLC25A3P1, CXADR, DTX3L, EIF2AK2, SMIM22, OAS2, PARP14, RBM7, PSENEN, DOK5, LAMP2, MAT2B, CEP70, HBP1, YPEL5, BROX, ARF4, IFI44L,
CACUL1, SLPI, PPP1CB, ATP6V1G1, ING3, ABHD16A, LMBRD1, OASL, IFITM3, PCNP, SPCS1, KLK8, TMEM50B, FUNDC2, STK17B, TAP1, HLA-DMA, RTP4, ZMPSTE24, GABARAPL2, SGPL1, NAMPT, LYRM1, SERPINB1, ZFAND6,
CMPK2, TMEM139, FRMD4B, BST2, PLAAT4, FAM204A, DAD1, PSMB9, GBP2, SAMD9, SYPL1, SP110, PPCS, ARL6IP5, CHODL, TNFSF10, LY6E, CD9, SDHAF3, PSMA6, ELF3, CMC4, CDC42, TMEM219, LAMTOR3,
ATP6V0B, NPC2, MPZL2, COMMD3, PLSCR4, PARD6B, TES, CGRRF1, C1GALT1C1, ARPC5, STMP1, COQ10B, CASP1, CAPZA2, STAT1, SPCS2, UBC, SUMO1, RSAD2, TSTD1, ABI1, IFNGR1, PRELID3B, SERF2, TMEM230,
CRIPT, MAP3K13, USP18, PSMD10, VAMP8, TSPAN6, GSTK1, PIGC, DPY30, DNAJA1, SSR4, OSER1, MAGT1, PPA1, MAP3K8, LAPTM4A, DCUN1D1, TBL1XR1, EFNA1, MIER1, ATRAID, FASTKD2, TMEM14B, MTPAP, SKP1,
IKZF5, SEC22B, ORC5, TMEM267, PDCD10, HIGD1A, ZNF502, GLUL, HMGCL, MRPS10, ZNF420, AFTPH, GGPS1, SPTY2D1, FBXO6, ESRP1, RP11-467J12.4, COPB2, TMEM209, OSCP1, UBE2B, BCL10, GPBP1L1, GBP1, ADAM17,
C14orf119, KLF10, SKIL, NCOA7, KRT4, TMBIM6, CD69, IFNAR1, ATP5PO, KIAA0040, MLF1, DAZAP2, ZNF571, MOB4, SLC30A7, C3orf38, POLR2K, NDUFB9, GPN1, SCP2, HSD17B12, XXBAC-BPG181B23.6, HLA-DRA, UQCR10, PMAIP1,
IQCK, TRIM38, TANK, LIN7C, RBX1, RWDD2B, DHRS3, LGALS3BP, ACP1, ZNF626, ATP5ME, RAP2B, TMEM35B, COX5B, VWA5A, SGMS2, YIPF5, KRCC1, RBBP4, ZNF880, ZNF16, MPZL3, DNAJC19, AP5M1, CFI,
CD74, ZNF649, NGDN, HLA-DRB1, TMEM14A, H3-3B, COXFA4, MAPK1IP1L, TRMT10C, ADIRF, OST4, SRP9, EMC2, SCNM1, CALM2, ARID5B, RNASE1, ASNSD1, SELENOK, WWTR1, CXCL17, IL1RN, ZNFX1, SUCLG1, TLR3,
NAALADL2, RP11-544M22.13, EMC3, IMMP2L, CCL20, CLDN7, CUTA, MEAF6, TMEM254, IFNGR2, ELF1, DRAM2, TAF7, DNALI1, TOR1AIP2, CHMP5, CLDN10, GPNMB, RSL1D1, ENPP5, TMEM33, ZNF267, GOLGA7, RAB5A, PRPF38A,
C10orf95, ZNF410, ILF2, TMED10, MAGED2, CNBP, RPL10, COX7A2L, GGCT, CYSTM1, VCF2, GORAB, C5orf15, USP4, PAN3, KRABD4, SERP1, CPVL, TMBIM4, ZNF148, RRAGB, ATP6V1F, TMPRSS3, HNRNPH2, EAPP
